Organism: Escherichia coli K-12
Source: Gene Ontology annotations
Aspect: molecular function
Evidence codes: IMP mutant phenotype

Genes annotated directly (1):
- cycA (D-serine/alanine/glycine:H(+)symporter): enables, IMP PMID:4574696

GO term: D-alanine transmembrane transporter activity
Enables the transfer of D-alanine from one side of a membrane to the other. D-alanine is the D-enantiomer of 2-aminopropanoic acid.
Identifier: GO:0042944
Parent terms: is a alanine transmembrane transporter activity; is a D-amino acid transmembrane transporter activity
